IGF2BP2 (insulin like growth factor 2 mRNA binding protein 2)
Homo sapiens, LncTarD

Targets, other relation (1):
- CASC9 (cancer susceptibility 9): Glioblastoma, transcriptional regulation, glucose metabolic process(+); PMID 34645788
